Organism: Danio rerio
Source: Alliance of Genome Resources curated wild-type expression
Aspect: zebrafish anatomy

Genes expressed here (7):
- cyp1a (cytochrome P450, family 1, subfamily A): (Hatching:Long-pec, RNA in situ) PMID:28817646
- kdrl (kinase insert domain receptor like): (Pharyngula:Prim-25, RNA in situ) PMID:21429983
- cxcr4a (C-X-C motif chemokine receptor 4a): (Pharyngula:Prim-15, RNA in situ) PMID:21429985
- dll4 (delta like canonical Notch ligand 4): (Pharyngula:Prim-25, RNA in situ) PMID:29757409; (Pharyngula:Prim-5, RNA in situ) PMID:21429985; 1 more
- eng (endoglin): (Hatching:Long-pec, RNA in situ) PMID:28530658
- hey2 (hes related family bHLH transcription factor with YRPW motif 2): (Pharyngula:Prim-25, RNA in situ) PMID:29757409
- flt1 (fms related receptor tyrosine kinase 1): (Pharyngula:Prim-25, RNA in situ) PMID:29757409

Structure: basilar artery
Artery that runs along the ventral keel of the hindbrain.  It lies between the primordial hindbrain channels(PHBC).  It irrigates the hindbrain and is connected, through the hindbrain, to the PHBC by the central arteries.
Identifier: ZFA:0005002
Synonyms: BA
Parent terms: is a artery; part of cranial blood vessel
